# negative regulation of calcium ion transmembrane transport

Organism: Homo sapiens
Source: Harmonizome dataset GO Biological Process Annotations
Set type: biological process
Association: gene-biological process associations from curated gene annotations
Measurement: association by literature curation

Any process that stops, prevents or reduces the frequency, rate or extent of calcium ion transmembrane transport. (Gene Ontology, GO_1903170)

Genes (19):
TRDN FKBP1A ADRA2A GSTM2 CLIC2 SLN GNB5 CABP1 DRD4 PKD2 CASQ2 FKBP1B CRHR1 ATP1A2 GSTO1 SRI DRD2 TLR9 PLN

Link: http://amigo.geneontology.org/amigo/term/GO:1903170
